MCFD2
Homo sapiens, Harmonizome dataset Pathway Commons Protein-Protein Interactions

multiple coagulation factor deficiency 2. This gene encodes a soluble luminal protein with two calmodulin-like EF-hand motifs at its C-terminus. This protein forms a complex with LAMN1 (lectin mannose binding protein 1; also known as ERGIC-53) that facilitates the transport of coagulation factors V (FV) and VIII (FVIII) from the endoplasmic reticulum to the Golgi apparatus via an endoplasmic reticulum Golgi intermediate compartment (ERGIC). Mutations in this gene cause combined deficiency of FV and FVIII (F5F8D); a rare autosomal recessive bleeding disorder characterized by mild to moderate bleeding and coordinate reduction in plasma FV and FVIII levels. This protein has also been shown to maintain stem cell potential in adult central nervous system and is a marker for testicular germ cell tumors. The 3' UTR of this gene contains a transposon-like human repeat element named 'THE 1'. A processed RNA pseudogene of this gene is on chromosome 6p22.1. Alternative splicing results in multiple transcript variants encoding distinct isoforms. [provided by RefSeq, Jun 2010] (NCBI Entrez Gene Database, 90411)

Link: http://www.ncbi.nlm.nih.gov/gene/90411
Set type: interacting protein
Association: protein-protein associations from low-throughput or high-throughput protein-protein interaction data
Measurement: association by data aggregation

Genes (9):
APP, DSTN, F8, IGBP1, LAGE3, LMAN1, RXRB, UBC, UBXN6
